Organism: Homo sapiens
Source: Enrichr library Orphanet Augmented 2021
Set type: genes associated with a disease
Resource: http://www.orphadata.org/

Genes (103):
AHSP, ALAS2, ANK1, ARHGAP15, ARHGAP25, ARHGAP9, ARHGEF6, BIN2, BTK, C11orf21, C3orf86P, CA1, CARD8, CD244, CD53, CLC, CLEC12A, CLEC1B, CR1, CR1L, CSF3R, DEFA1, DEFA3, DOCK8, DPEP2,
ELMO1, EPB41, EPB42, FAM117A, FAM78A, FBXO7, FCGR3B, FCN1, GAB3, GAPT, GATA1, GFI1B, GMFG, GP9, GRAP2, GYPA, GYPB, GYPC, HBA1, HBA2, HBB, HBD, HBG1, HBG2, HBM,
HEMGN, IFIT1B, IKZF1, IL16, IL18RAP, IRAG2, ITGA2B, KEL, KLF1, LCP2, LGALS12, LY6G6F, LYL1, MARCHF8, MPP1, MS4A3, MYL4, MYO1F, NCKAP1L, NFE2, OR2W3, P2RX1, PADI4, PIK3CG, PPBP,
PRKCB, PRKCQ, PROK2, PTPRC, RASGRP2, RASGRP4, RCSD1, RGS18, RHAG, RHD, RIPOR2, SH2D3C, SLC25A37, SLC4A1, SLFN14, SPN, SPTA1, SPTB, SSH2, STAT5B, TAL1, TESPA1, TREML2, TRIM58, TSPAN32,
TUBB1, UBASH3A, USP15

Set: Hereditary elliptocytosis ORPHA:288
